microRNA set: regulation of reactive oxygen species metabolic process
Species: Mus musculus
Database: miEAA, miRPathDB GO Biological process mature

microRNAs (2):
- mmu-miR-2861
- mmu-miR-133b-3p
